Chronic enteropathy associated with SLCO2A1 gene
Homo sapiens, Orphanet rare diseases and associated genes

A rare genetic gastroenterological disease characterized by the presence of multiple persistent, intractable ulcers of the small intestine, leading to chronic blood and protein loss. Signs and symptoms include abdominal pain, anemia, fatigue, edema, and diarrhea. Morphologically, the condition manifests with multiple sharply demarcated shallow lesions with irregular circular or linear shape.

Identifier: ORPHA:468641
Parent terms: is a Rare non-syndromic inflammatory bowel disease

Associated genes (1):
- SLCO2A1 (solute carrier organic anion transporter family member 2A1): disease-causing germline mutation(s) (loss of function), PMID:26539716
